miR-199-3p
Mus musculus, TargetScan Mouse

Method: predicted from conserved seed matches in 3' UTRs; 8mer sites are usually the strongest, then 7mer-m8 and 7mer-A1

Predicted targets whose best site is 7mer-1a (72):
- Ube2w (ubiquitin-conjugating enzyme E2W (putative))
- Csnk1d (casein kinase 1, delta)
- Kl (klotho)
- Mmp16 (matrix metallopeptidase 16)
- Tra2b (transformer 2 beta)
- Aopep (aminopeptidase O)
- Cd44 (CD44 antigen)
- Ube2h (ubiquitin-conjugating enzyme E2H)
- Igf1 (insulin-like growth factor 1)
- Wnk1 (WNK lysine deficient protein kinase 1)
- Mllt6 (myeloid/lymphoid or mixed-lineage leukemia; translocated to, 6)
- Nde1 (nudE neurodevelopment protein 1)
- Slc7a1 (solute carrier family 7 (cationic amino acid transporter, y+ system), member 1)
- Ncoa1 (nuclear receptor coactivator 1)
- Tmem170 (transmembrane protein 170)
- Patz1 (POZ (BTB) and AT hook containing zinc finger 1)
- Dcph1 (damage control phosphatase 1)
- Vgll4 (vestigial like family member 4)
- Calu (calumenin)
- Ociad1 (OCIA domain containing 1)
- Iqgap1 (IQ motif containing GTPase activating protein 1)
- Smoc1 (SPARC related modular calcium binding 1)
- Pcgf5 (polycomb group ring finger 5)
- Anxa13 (annexin A13)
- Flrt3 (fibronectin leucine rich transmembrane protein 3)
- Ankrd17 (ankyrin repeat domain 17)
- Egr1 (early growth response 1)
- Tspan14 (tetraspanin 14)
- Pcdh17 (protocadherin 17)
- Nutf2 (nuclear transport factor 2)
- Xpo7 (exportin 7)
- Myo5b (myosin VB)
- Slitrk6 (SLIT and NTRK-like family, member 6)
- Golim4 (golgi integral membrane protein 4)
- Kpna6 (karyopherin subunit alpha 6)
- Fgf16 (fibroblast growth factor 16)
- Adcy1 (adenylate cyclase 1)
- Ncf2 (neutrophil cytosolic factor 2)
- Ddr2 (discoidin domain receptor family, member 2)
- Pnoc (prepronociceptin)
- Phyhipl (phytanoyl-CoA hydroxylase interacting protein-like)
- Api5 (apoptosis inhibitor 5)
- Hoxa9 (homeobox A9)
- Zfp217 (zinc finger protein 217)
- Sesn3 (sestrin 3)
- Chsy3 (chondroitin sulfate synthase 3)
- Twist1 (twist basic helix-loop-helix transcription factor 1)
- Phax (phosphorylated adaptor for RNA export)
- Pgrmc2 (progesterone receptor membrane component 2)
- Nacc2 (nucleus accumbens associated 2, BEN and BTB (POZ) domain containing)
- Kpnb1 (karyopherin subunit beta 1)
- Pde7b (phosphodiesterase 7B)
- Pcmtd1 (protein-L-isoaspartate (D-aspartate) O-methyltransferase domain containing 1)
- Zfp281 (zinc finger protein 281)
- Celf2 (CUGBP, Elav-like family member 2)
- Pik3r1 (phosphoinositide-3-kinase regulatory subunit 1)
- Rhog (ras homolog family member G)
- Mtf2 (metal response element binding transcription factor 2)
- Dlx2 (distal-less homeobox 2)
- Pde11a (phosphodiesterase 11A)
- Adarb1 (adenosine deaminase, RNA-specific, B1)
- Acbd3 (acyl-Coenzyme A binding domain containing 3)
- Cpd (carboxypeptidase D)
- Myo5a (myosin VA)
- Fign (fidgetin)
- Cyrib (CYFIP related Rac1 interactor B)
- Zfp740 (zinc finger protein 740)
- Zbtb43 (zinc finger and BTB domain containing 43)
- Prdm16 (PR domain containing 16)
- St8sia4 (ST8 alpha-N-acetyl-neuraminide alpha-2,8-sialyltransferase 4)
- Sall3 (spalt like transcription factor 3)
- Stc2 (stanniocalcin 2)

Predicted targets whose best site is 7mer-m8 (184):
Trim11, Fat3, Lonrf3, Fbxo28, Tead1, Socs7, Cabyr, Nacc1, Dcbld2, Reps2, Edn1, Mef2c, Gja1, AI597479, Mtf1, Eml4, Rnf216, Tacc2, Mapk8, Acvr1c, Eno4, Meis2, Cdk17, Mtor, Ndrg1,
Brwd3, Gpbp1l1, Pip5k1b, Dtna, Ddhd1, Acvr2a, Lox, Hipk3, Gpm6a, Abca1, Vangl1, Zbtb10, St6gal2, Lzts3, Id4, Zhx2, Ikzf4, Foxm1, Kmt2a, AU040320, Ccser2, Gnas, Nol7, Edem3, Crim1,
Ywhae, Bend7, Enox2, Fgl2, Slc30a1, Tspan3, Ndufb9, Atp6v1a, Ywhag, Sypl1, Ptprf, Ppm1a, Sh3glb1, Fut9, Nectin3, Arid4b, Klf12, Zkscan1, Rreb1, Cxxc5, Kdm3a, Cited2, Atf6, Psd2, Fn1,
Luc7l3, Otud7a, Rfx7, Ank2, Itga1, Fam53b, Sumo3, Iqgap2, Fndc3a, Runx1, Cisd2, Kcns2, Arhgap20, Gm29394, Map3k4, Mbnl1, Mmp24, Stim2, Srr, Add3, Gfpt2, Slc23a2, Mkrn1, Pdgfra, Nap1l1,
Rapgef5, Kcmf1, Mef2a, Ggnbp2, Aebp2, Depdc1b, Uxs1, Gja3, Rnf152, Bbx, Met, Abhd4, Snn, Pou2f1, Itgb8, Nid2, Zhx1, Arhgef3, Ppp1r9a, Csnk1a1, Esrp1, Scube3, Ppp2r5e, Plag1, Mcfd2,
Trim17, Ccdc88a, Ebf1, Zeb1, Zbtb18, Cdc42, Ireb2, Fbxw11, Prdx6, Rorb, Pik3cb, Etnk1, Map3k2, Tanc1, Ino80d, Vldlr, Sik2, Ankrd61, Usp47, Bmp5, Tab3, Csrp2, Dnmt3a, Cfl2, Emc7,
Itga8, Dgki, Ddx42, Aplp2, Phf6, Appbp2, Bag4, Pde1a, Tgif2, Golga4, Nxph1, Pde7a, Lrrc1, Phlpp2, Glt8d2, Hnf1b, Zfp710, Plxdc2, Kctd16, Nfia, Adamtsl3, Rgs4, Slco4c1, Wapl, Atad2b,
Cdc14a, Atl1, Plekhh1, Khdrbs3, Ippk, 1700025G04Rik, Adam10, Suz12, Ins2

Predicted targets whose best site is 8mer (151):
1110002E22Rik, Abca13, Adamts3, Agl, Ak4, Alx4, Ankrd13c, Ankrd44, Ankrd45, Ankrd50, Ano5, Arel1, Arhgef12, Arl15, Asap2, Atad1, B3gat2, Bcar3, Casp9, Cblb, Cbll1, Ccdc85c, Ccnt1, Cd151, Cd2ap,
Cdk5r1, Cela1, Celf1, Celsr2, Cep85l, Chad, Chka, Cnot7, Col12a1, Cpeb4, Crebrf, Ctsq, Cys1, D030056L22Rik, Dctn4, Ddit4, Dio2, Dnajc3, Dzip1l, Eml6, Erbb4, Extl2, Fam199x, Fgf10, Fgf6,
Fgf7, Fktn, Fubp1, Fxr1, G3bp2, Gfod1, Gga3, Gna12, Gnptab, Gpr171, Hhip, Iffo2, Itga3, Itga6, Itpk1, Katnbl1, Kdm5a, Kdm6a, Klf13, Klhl3, Ktn1, Lcor, Lin28b, Llgl2, Lpar4,
Lrp2, Ltap1, Map3k5, Mapre1, Mdga2, Mecp2, Med12l, Milr1, Mrgbp, Mvb12b, Mysm1, Naa25, Nedd4, Nemf, Net1, Nlk, Nova1, Nox4, Nufip2, Or5p58, Palb2, Pawr, Pde4b, Pex13, Pex7,
Plcb1, Pnrc1, Pon2, Ppp2r2a, Ppp2r3c, Ptpn3, Ptpn4, Ptpru, Pura, Purg, Rab11fip2, Rap2a, Rapgef4, Raph1, Rb1, Rbm47, Rfx3, Rps6ka6, Sbno2, Scd2, Scd4, Sec16b, Sema3a, Sema3e, Serpine2,
Sgcg, Sh3rf1, Sinhcaf, Slamf7, Slc17a9, Slc39a10, Slc5a3, Slc7a5, Taok1, Tax1bp1, Timm22, Tmem62, Tmsb4x, Tmtc3, Tppp, Tubgcp3, Txndc15, Upf2, Vamp3, Vps41, Vtcn1, Wdr47, Wdr76, Wnt9a, Zbtb20,
Znrf2
